Gene list: ARCN1
Species: Homo sapiens
Database: Harmonizome dataset NURSA Protein-Protein Interactions
Description: archain 1. This gene maps in a region, which include the mixed lineage leukemia and Friend leukemia virus integration 1 genes, where multiple disease-associated chromosome translocations occur. It is an intracellular protein. Archain sequences are well conserved among eukaryotes and this protein may play a fundamental role in eukaryotic cell biology. It has similarities to heat shock proteins and clathrin-associated proteins, and may be involved in vesicle structure or trafficking. [provided by RefSeq, Jul 2008] (NCBI Entrez Gene Database, 372)
Link: http://www.ncbi.nlm.nih.gov/gene/372
Set type: interacting protein
Association: protein-protein associations by co-occurrence of proteins in complexes recovered using IP-MS
Measurement: protein complex by immuno-precipitation followed by mass spectrometry

Genes (7):
CUTA, TYW3, MOCOS, POLL, MRGBP, OGDHL, TRA2A
